GO term: NAD+-protein-C-terminal glycine ADP-ribosyltransferase activity
Species: Homo sapiens
Database: Gene Ontology annotations
Description: Catalysis of the reaction: [protein]-C-terminal glycine + NAD+ = [protein]-C-terminal O-(ADP-D-ribosyl)-glycine + nicotinamide.
Identifier: GO:0140802
Parent terms: is a NAD+-protein mono-ADP-ribosyltransferase activity
Aspect: molecular function
Evidence codes: IDA direct assay; IEA electronic annotation

Genes annotated directly (1):
- PARP9 (poly(ADP-ribose) polymerase family member 9): enables, IDA PMID:28525742; IEA
